Transcription factor: Nanog (Nanog homeobox) (part 3 of 5)
Species: Mus musculus
Database: TFLink, small- and large-scale evidence

Targets, continued:
Adipor1 Jmjd4 Ifitm3 Mill1 Gm26566 Csk Fam91a1 Apbb1 Zfp658 Alg3 Eef1akmt3 Foxl1 Rnf128 Zfyve28 A930033H14Rik Slc7a3 Niban2 Wwc2 Psma7 Hlf Sh3gl1 Spa17 Krt72 Slc10a4 Nr1h2
Gins4 Amdhd1 Gnb5 E030030I06Rik Gcnt4 Endov Fam169b Clec4a4 Iqcg Hpgds Ppwd1 Hs6st2 Stam2 Fgl2 Socs7 Pxk Arhgap40 Tex13c2 Aco2 Gm20481 Git1 Pdxdc1 Rln1 Nqo2 Met
Tcstv6a Cxcl10 Zfp68 Prpf18 Rab6a Casp7 Tdg Rrp1 Gm42669 Rere Afp Dusp15 Hrk Cdh18 Serpine2 Pex3 Cwh43 Gstm2 Klf7 Myh10 Satb1 9430097D07Rik Fgf23 Map1lc3b Zfp184
Arl4d Kpna7 Exog Phlpp2 Kcne3 Tpst1 Cep295nl Mtx1 Syt15 Septin5 Copg2 Rragd Pxmp4 Hoxd8 Rxylt1 Eri1 Sema6b Stum Rpl4 Ctc1 Prodh Paqr3 Eml2 Grk4 Lrrc57
Dnaaf6 Muc19 Ybx1 Plcb2 Krt27 Aqp8 Rpn1 Adipor2 Zic3 Ms4a4b Klk1b22 Pkig Rps7 Gm10959 Bmpr1b Ptpn13 Ypel4 Nfia Aldob Steap4 Fibin Thoc3 Ntan1 Alg13 Tnfaip6
Tpm3-rs7 Caml Apobec3 Adamts6 Nudt13 Drd3 Il34 Dnah14 Abhd12 Rnf224 Septin11 Itsn1 Arc Llgl2 Gal3st4 Zfp65 Rbfox3 Rbmx Slc1a7 Gabpb1 Cd47 Zfp90 Ascl4 Vmn2r85 Dtnb
Pggt1b Tmsb15b2 Scgb1b20 Svep1 Gpr83 Ccdc66 Preb Cfap206 Zfpm1 Tff3 Spag6 Zbtb7c Aym1 Bzw1 D5Ertd579e Tbxas1 Dyrk1b Hsd11b1 Inpp5b Grem2 Zfp780b Amd1 Nudt11 Add2 Mettl16
Ankrd29 Gnas Clk2 Jmy Commd9 Gsta4 Arfgap3 Rec8 Ergic2 Fcrlb P3h2 Tank Mif Pcdh15 Qtgal Wdr3 Il1rap Ssr1 Or10ak16 Rbm3 Sri Abcb6 Or6c65 Atf5 Cacna2d4
Ap3m1 Trappc1 Psca Mgat5b Rassf9 Vil1 Exosc7 Tcf7l1 F3 Pds5a Tmem177 Xaf1 Paf1 Arhgef33 Qsox1 Zfp58 Omp Rasl2-9 Mtarc2 Zfp746 Dnaaf5 Med11 Htatip2 Tunar Prlh
Sc5d Abhd18 Gcnt3 Eif4a3l1 Kdm5a C1rb Txndc9 Rap2c Ctcf Psmd9 Afg1l Mucl2 Hrh2 Actbl2 Atp10d Apool Emc4 Tulp3 Myl6 Klhl5 Mkrn2os Zfp185 Dram1 Umad1 Zc3h13
Pcf11 Gsx2 Muc1 Fbxo45 Cd247 Ndufb4 Mcm2 Rps5 Entrep3 Id3 Kcne1 Igsf6 Or1i2 Fnbp4 Nppb Msi2 Brca2 Slc35e2 Pdzd4 Bmp6 Fcrl5 Zfp57 Cybc1 Smim24 Actl11
Camta1 Gen1 Ilf2 Wasl Tspan3 Parm1 Ccny Fbxl13 Mtx2 Tmed8 Folr2 Rad1 Zfp64 Fam168b Cndp2 Olfml2a Stk32b Exoc5 Pcbp4 Prex1 Xpa Bnip3 Tex12 Med27 Sfrp2
Pcnt Grik5 Parp9 Ezh1 Ckap4 Top3b Ranbp9 Tor1aip2 Metap1 Nrip2 Dnajb14 Triqk Tlcd5 Trim7 Fen1 Akr1c12 Arfgap1 Zfp82 Kctd12 B3gnt6 Sox10 F11r Zfp292 Ctbp1 Slc15a3
Tbc1d14 Fndc3a Ptcd3 Armc6 Mrps17 Ralgapb Spag4 Dennd4b Mrps24 Rnf43 Sstr2 Ascl2 Tex30 Il18bp B3gnt2 Dap Syt16 Kpna2 Rpl23a Rbm27 Junb Pla2g4e Tnc Acvrl1 Resp18
Gabrq Lcn3 Sult2a4 Tjp3 E2f2 Ssx2ip Nol11 Apoh 1700001O22Rik Fignl2 Hip1 Exd1 Sdc4 Spag9 Pex5l Ankra2 Pgap2 Leap2 Hoxa10 Adgrg1 Eno4 Lyrm4 Lysmd3 Romo1 Rcor3
Epha7 Dkc1 Slc4a4 Nr5a2 Galk2 Fancm Svil Iqcf3 Nxpe5 Fbxl6 Ankrd27 Tssk6 Rps18 Slc49a4 Hibadh Has3 Rps26 Faim Bcan Wsb1 Caps2 Paxx Axin1 Ackr4 Tshb
Atp7a Leng9 Igfbp7 Cds2 Gap43 H2-T22 Sestd1 Bglap3 Tcf23 Cyb5rl Pnldc1 Gk2 Pcdhga6 Creb5 Tbx4 Saxo5 Amfr Coil Ppil6 Pde5a Bcl2l13 Mad1l1 Nfkbiz Ccar2 Trak1
Nwd2 Prdx5 Odad4 Adm Pcdhga8 Tmem230 Ndufs3 Jam2 Gucy1b1 Oas1g Gm20695 Ngdn Cel Hey2 Efna1 Nkx2-1 Dennd10 Zim1 Lsm14b Slc26a6 Lig3 Anapc1 Tmed7 Fam110b Nectin1
Mlst8 Zfp280d Pla2g6 Cadm4 Ces1a Tgif1 Armh4 Cebpg Nanos3 Tmem202 Sv2c Ptf1a Eif3h Gh Fyn Vps13a Gcat Dscaml1 Ccdc61 Cenpo Rxfp2 Tnfrsf25 Kiaa1522 Meig1 Tmem131
Gzf1 Vps39 Zfp36l2 Apln Traj46 Ccser2 Ano10 Nkiras2 Rnf227 Atl2 Cdc34 Zfp120 Gm42906 Zfp879 Tmtc4 Ube2v2 Syngr1 Aldoa Vps25 Hoxc8 Ankrd50 Terf1 Dynlrb2 Pwp1 Gins2
Iglv3 Rdh11 Vac14 Scd4 Spart Cacnb3 Tmem240 Sec16a Syne3 Pa2g4 Ciao1 Nlrp5 Lrrc1 Pip4p1 Ing3 Pptc7 H1f7 Dync1h1 Cldn24 Exosc5 Stard7 Mettl18 Thsd7b Irf2 Metrnl
Mob2 Gm6408 Kif9 Pcyt1b Mycbp2 Oat Eif4a2 Sqle Cyrib Ache Mst1r Crppa Dmpk Bet1l Ghdc Dph1 Adipoq Ppargc1a Spock1 Iars2 Psmc4 Dhx16 C1ql2 Pop1 Smim18
Sgip1 Zfhx3 Gtf2ird1 Myadm Htr2a Krtap5-21 Uchl3 Vstm2l Sdr39u1 Dpp3 Pura Armcx2 Zfp12 Lsm8 Or51k1 Zfp703 Cenpk Nipal4 Cage1 Ftdc2 Smpdl3b Ppm1l Gm3248 Ankar Mdfi
G2e3 Pof1b Ahctf1 Gpr135 Chrnd Dnajc21 Ptpn3 Myo5c Gosr1 Ambp Spata6 Sphk1 4921513I03Rik St8sia3 Asb10 Rnaseh1 Trappc12 Zfp598 Ythdc1 Pdcd6ip Mtg2 Foxi1 Zfp619 Zwint Trgv1
Hoxc9 Mks1 Ly96 Cbr2 Tmeff1 Rcvrn Snx6 Myh7b Asprv1 Hba-x Slc25a2 Zfp62 Fbxw5 Tmem38b Slc38a7 Lrpap1 Tktl1 Gzmg Cst3 Rasa2 Macroh2a2 Vps33a Cdh4 Ctsg Krt33a
Tfdp2 Guca2a Gm9961 Nop2 Gas2l3 Gpr179 Gak Ano3 Ccdc97 Fyb1 Pdcd2l Cd59a Hdhd3 Plk3 Stom Cdk5rap3 Rxfp1 Kars1 Meis3 Nxpe3 Or5an11 Magi3 Ak8 Nup107 Ebpl
Gfra1 Fbxo2 Tmem102 Hdx Pdxk Lrrc45 Scel Bik Ip6k1 Prmt9 Atad1 Gimap1 Abtb2 Zfp593 Zbtb11 Nos3 Tnfrsf14 Sema5a Urah Pdia3 Sec61a1 Gapdhs Klk1b21 Sfrp4 Psors1c2
Pomp Ccdc12 Defb41 Ei24 Chrm2 Brsk2 Vps37c Kcnq5 Stard9 Reep4 Fam240b Cstf2 Adad2 Gatm Hbs1l Nat8f3 Tecrl Rbm34 Commd3 Ppa1 Wdr75 Gm9925 Rbm39 Tmtc2 Lamtor4
Deaf1 Gm3468 Vwc2l Drg2 Entpd6 Akt2 Klk1b24 Nfrkb Mbtd1 Ap4e1 Adh7 Smarca1 Smim40 Tmem164 Cmtr2 Hoxb8 Cxadr Ca3 Cdc7 Picalm Prkrip1 Ift25 4930563M21Rik Xtbd1 Zer1
Copb1 Oxr1 Dennd2b Hoga1 Tmprss5 Cdx4 Kntc1 Ddx6 Gm20403 Setd1b Ostn Nt5c3b Twnk Hnrnpf Dhtkd1 Zwilch 4930469K13Rik 4933406P04Rik Ino80c Basp1 Nrg1 R3hcc1 Igfbp4 Ust Amacr
Or1j15 Fasn Tubb3 Ifna11 Kash5 Smap2 Ttc34 Chrna5 Glis2 Pcdhga3 Cul9 Drc8 Cfap97d2 Rpl3 Pla2r1 Manbal Dmac2l Mllt3 Chst8 Drc11l Irf6 Zdhhc2 Uqcc3 Mvk Golga3
Pdha1 Mroh4 Hhip Ndufaf8 Pkhd1l1 Ak6 Vwa2 Hspb7 Nudt4 Eif3d Trpc2 Mars2 Slc17a8 Tspan5 Pkm Dgkz Pax6 Shpk Ctdsp1 Abhd6 Srd5a1 Ccdc17 Smoc1 Heyl Smap1
Znrd2 Camk2a Pon1 Pcdha5 Serpine3 Psmb6 Abi3bp Rag2 Tph1 Epcam Atp4a P2rx2 Pitpnb Id2 Rbm12b1 Fxyd3 Timm17b M1ap Mecr Unc119b Trim59 Tbx18 Xxylt1 Pcdh11x Usp5
Rpl22l1 Mettl23 Galnt17 Colec11 Tas2r41 Cited2 Pdcd5 Igbp1 Atoh1 Gm11011 Gse1 Asb7 Prss51 Igdcc3 Mrpl33 Pla1a Gm28778 Fbxl8 Srsf11 Gstm3 Or6c215 Septin3 Evi5 Castor2 Lenep
Caprin2 Mfn1 Or52h2 Ntng1 Alkal2 Gm21961 Rxrb Klc2 Nucks1 Clta Palb2 Ptcra Ccdc38 Nprl3 Tmem151a Glcci1 S1pr4 Spsb1 Plxna1 Wdr55 Thsd7a Eif4e1b Zfp748 Sox12 Tspan4
1810062G17Rik Rnf130 Fam13a Dhrs7b Fst Mier3 Crb3 Trav6d-4 Qng1 Epb41l3 Gpr132 Nrp2 Zfp709 Ugdh Dscc1 Mettl27 Ppdpf Zfp275 Tmem39b Fhl1 Napg Pelp1 Six1 Nhej1 Dhrs3
Rab35 G430049J08Rik Kif28 Gm14569 Oosp1 Dtx4 Marchf5 Odf2l St3gal4 Ttc5 Slc6a21 Grid2ip Ly6l Nfkbil1 Grm7 Prdm2 Jdp2 Poc5 Fam111a Umodl1 Sarm1 Cd200l1 Mrpl57 Eif3l Map2k3
Synj2 Elac1 Ptpn2 Eif4a3 Plch1 Zfp1 Pcmt1 Scgb1b3 Hook3 Triap1 Alox12b Etv2 Khdc3 Tdpoz8 Lep Trmt11 Minpp1 Ppp4r3b Vcam1 Bicra Tspan18 Errfi1 2210016L21Rik Nup43 Cela3a
Fam174a Cdt1 Lsm12 Tlr1 Creb3 Fxyd5 Lypd4 Kcnh4 Gm20708 Mrps16 Irak1 Zfc3h1 Arhgap31 Pth1r Sec14l5 Mdh1b C1qtnf1 Galnt9 Mgmt Panx3 Dlx3 Igkj2 Mtch1 Las1l Zw10
Gm5784 Trrap Cntn4 Adgrb1 C1qtnf6 Tatdn2 E2f8 Tmem151b Jkamp Nudt16l1 Ogdh Zfand1 Tmem74b Hecw2 Osbp2 Nkx1-1 Npat Rp2 Tdh Apbb2 Tmem160 Letmd1 Ltb4r2 2200002J24Rik Pccb
Dcun1d1 Gabrg3 Bbs4 Ptges3 Tdrd3 Pmvk Abcg3 Glt1d1 Mtarc1 Insm2 Rbm4 Ucp2 Kank2 Camsap3 Acsl3 Bfsp2 Dusp18 Arl6ip4 Matr3 Proca1 Lrig1 Lnx1 Mthfsd Stard4 P3h3
Lmnb1 Auts2 Sdk1 Samd11 Tfap2b Mki67 Neurog3 Pdgfb Ccdc134 Tlnrd1 Tmem150b Spint4 Hcn4 Cirsr Pcdhgb4 Mpp7 Usp11 Zfp729a Tnfsf9 Strc Slc1a5 Ube2e3 Lhb Zfp94 Tpst2
Fgr 4931429L15Rik Supt16 Gsx1 Naa50 Bmx Psme4 Rida Kcnh8 Lpar4 Gucy1a2 Myo15b Skap2 Rabif Lrrc3 Unc119 Sowahd Cars2 Pithd1 Tigd2 Dlx1 Or56a4 Fcnb Fcer1a Prdm16
Gbf1 Spaca7b Bbs1 Rtl8c Zmiz1 Eif4h Traf6 Dgat2 Prim2 Bnip3l Slc35e3 Osbpl2 Ift140 Slc26a3 Bcl2l12 Cox4i2 Uqcrq Pcp4l1 Ceacam1 Polr2h Mtfr1l S100z Obsl1 Hddc3 Ergic3
Ccdc137 Smim12 Tgm3 Tspan17 Slc8a3 Rorb Cptp Ap1ar Tdrd9 Nek1 Ccdc39 Mt2 Relb Nck2 Cdh16 Gm27021 Aurka Ciao3 Stk38 Srm Arpc3 Cryba2 Cd22 B4galt4 Or6b3
Acot5 Trpc7 Nat14 Ctnnd2 Mtr Cbr1 Dhx30 Foxo4 Rab36 Brms1 Ift52 Gtpbp2 Ier5l Imp3 4933408J17Rik Tmem126b Cep131 Cacna1i Ncs1 Bbs10 Cend1 Greb1l Armc9 Ifit1bl1 Fubp3
Polr3e Exosc1 Qrsl1 Mfap3 Ccng1 Dolk Edem3 Dpp6 Mplkip Pheta2 Dnaaf11 Hgf Bpnt2 Tdrkh Krr1 Lpcat4 Mdfic2 Fam243 Sfswap Tle6 Sfrp5 Tlk2 Col13a1 Frmd4a Fam76a
Sf3a1 Rpl38 Elfn1 Tafa3 Abcg2 Ppp1r9a Dpp9 Bcorl1 Lhfpl2 Dpcd Rnf141 Lrrc25 Rock1 Ticrr Rps6kc1 Grid2 Rps6ka6 Snu13 Rbm46 Foxo3 Gm6133 Polr2a Smg6 Cfap47 Trmt5
Alx1 Gna11 Zfp84 Slc24a2 Gng2 Ca2 Rps12 Cst6 Agt Ufsp1 Farp2 Gpd2 Fasl Zfp800 Vpreb1a Gm16223 Zfp267 Pgr Vps53 Ggn Slc9a8 Mmp11 Hcfc2 Stk11ip Adamts7
Dnttip1 Zfyve1 Cela3b Zfp59 Oxtr Brdt Tbc1d15 H2-M5 Ap2b1 2410137M14Rik Clcn2 Unc13d Kdm6b Meltf Marf1 Ascc1 Prkaa2 Gm11983 L3hypdh 4930564D02Rik Cpa2 Hoxb2 Antxr2 Hhipl1 Mtfmt
Cacng3 Eps8 Dkk1 Sftpc Slc35d3 Nr1h5 Igfbp5 Ralgps1 Rnasel Gm5148 Or10v9 Flad1 Gsto2 Narf Slc29a1 Glyatl3 Il1b Nadsyn1 Sec16b Matn3 Six3 Gosr2 Mdga2 Zfp825 Prkacb
Fcgbp Mast4 Nsun6 Lrfn5 Bhmt2 Catsperg2 Slc5a11 Zfp667 Lgals7 Usb1 Cyp17a1 Snapc2 Slc16a7 Polr2c Wdr43 Nhs Wdr6 Coa6 Men1 Ift70a1 Tpsb2 Cdk12 Chmp2a Ap4b1 Prr35
Pmpca Sprr2i Atg3 Scgb1b27 Ugp2 Zfp560 Tab3 Tmem174 Surf6 Mtrex Zfp446 Asxl2 Rapgef3 Nup210 Rbm11 Dlgap1 Slbp Ces2f Kcnj13 Brd8dc Wdr74 Stfa2 Eif4ebp3 Gm11116 Cdkn2a
Tax1bp3 Trmo Slitrk4 Tro Ap1s2 Specc1 Rnase6 Myo3b Sprr2a3 Ppp2r2c Psma1 Rpl10l Iglj2 Fam187b Grm8 Trim17 Tma16 Gpbp1 Ap3d1 Tsga10 Gm28539 Il3 Pi4k2a Eogt Gna13
Mycbpap Tars3 Tmem18 Krt8 As3mt Anxa4 Ube3c Rassf1 Rsbn1 Adgrg6 Wac Aqp1 Suox Otulinl Slc35a1 Gm26602 CK137956 Ap5s1 Mall Dpy19l4 Hgfac Noxo1 Ddb1 Bag3 Ttc39d
Ncor2 Or6f1 Pmp2 Tuba3a Peg12 Noc2l Nolc1 Spdya Kif6 Dcaf15 Ccdc92b Nelfe Tnfrsf4 Spata21 Slc6a16 Adgrf3 Kank4 Lef1 Micall2 Tbrg1 Gm9376 Hsf1 Fbp2 Yy2 Gpbar1
Iqgap3 Midn Lsm3 Slc66a2 Incenp D930020B18Rik Epdr1 Dstyk Ifna5 Mmab Tbpl1 Pmaip1 Ero1a 4930522L14Rik Dbp Mrpl14 Atosb Parn Meaf6 Neu1 Ccdc190 Fam98c Cutc Mapk8ip1 Cd36
Zfyve26 Cdkal1 Plpp1 Krt4 Lrrc58 Cdk13 Crxos Chd2 Lrrc49 Ift81 Spint1 Ldoc1 Bmp2 Ltf Timmdc1 Gna12 Arxes1 Orc5 Hspa4l Ap3b1 St3gal1 Ankrd13b Tmem128 Zfp777 Chchd6
Myf5 Selenok Smtnl2 Cdk1 Epop 4930583I09Rik Slc11a2 Ipo8 Taf15 Pigk Ddx19a Vps16 Zfp423 Slc37a3 Ablim3 Gpr151 Iah1 Mgat4c Wwp2 Cspg4b Tcl1b2 Tfr2 Dmtn Atp6ap1 Atg12
Myo15a Nmt1 Diaph1 Mkrn3 Wnt5b Entpd7 Thy1 Cep162 Papolg A230072I06Rik Rps6ka2 Pdgfa Acrbp Cbx8 Mroh3 Pml Igsf23 Aco1 Egr2 Gulo Nit2 Dnai3 Trir Cbs Ift57
Slc22a7 Nat8f5 Ercc6l Foxred1 Trhde Samd15 Ak3 Zfp236 Mov10l1 Trex1 Tgfa Ogfod2 Cyp27b1 Tgfbi Pkn1 Rabggta Tlcd2 Pdcl2 Cep76 Ypel1 Slc30a6 Dlg1 Snai1 Slc68a1 Nudt10
Ifitm2 Dync1li1 Nmral1 Pdlim1 Zfp771 Lrfn3 Faf1 Slc9c1 Fry Smim17 Lrrc37 Rps21 Ipo11 Vrk2 Traj22 Rbpj Ntsr1 Echdc3 Slc7a6os C2cd5 Hoxa4 Ltbr Asb6 Sp100 Hnrnpu
Ankle2 Tert Sfrp1 Mob1a Cplx1 Themis2 Bmp3 Shisa7 Lipe Psmb2 Denr Ano2 9330159F19Rik Pde6b Fut2b Higd1b Prss36 Cox5b Sap25 Ntaq1 Pdk4 Aqp6 Ucp3 Pou4f1 Gata3os
Aurkc Dab2ip Zc3h12a Yju2b Fcrl1 Glyat Cimip2c Rpl24 Sppl2a Rnaset2b Ppia Apba3 Ddx55 Tssc4 Doc2a Esco2 Pak2 Mcf2 Sox8 Vma22 Nox1 Cimap1b Gucd1 Taf7 Tal2
Fhl3 Asf1b Yipf6 Eda Ilk Borcs5 Thsd1 Stk31 Ccdc9b Epas1 Ccl4 Plekhm1 Cd9 Tfap4 Rtp3 Aqp4 Slc46a1 Or1x6 En2 Gm11032 Chsy1 Or5p80 Clptm1 Afap1l2 Prdm14
Egfem1 Entrep2 Chd7 Hook2 Polr2e Dcbld1 Efr3b L3mbtl1 Glmn Tmie Oaz2 Stx12 Man2a1 Nomo1 Bend4 Agbl5 Cops2 Cyp20a1 Crcp Nanp Fbxw16 Chrdl1 Rnf146 Nppc Etnk2
Spns1 Rfwd3 Bmp8a Cdca5 Or12d12 Ints13 Capn1 Tbcb Zfp938 Tmem52 Ppp1r18 Akt1 Casp14 Elmod1 Emx2 Chchd2l2 Cln5 Rack1 Zfp647 Hmgb3 Zfp622 Zfp229 Mtcl3 Ccr10 Or12d2
Bcl7c Osbpl10 Krt87 Arhgap25 Tmem95 Maob Pofut1 Msn Lage3 Telo2 Prkch Gm49342 Slc38a9 Defb11 Slc75a1 Hexim1 Tzmp1 Pced1b Phip Aarsd1 Slco1b2 Gm17304 Pcolce Plekho2 Hnrnpc
Dtl Mogs Ino80d Ggt7 Naa11 Itfg2 Glb1l2 Zmynd10 Tmem184c Moxd2 Lman2 Prob1 Rspo1 Tecpr2 Pcid2 Gm10778 Tm7sf2 Rbm45 Cep104 Hgd Mob4 Zfp593os Atg9b Synj1 Glis3
Psmc6 Ndrg4 Axl P4ha3 Dmap1 Kalrn Als2cl Uggt2 Rab11a Tmprss4 Pfas Senp8 Fkbp7 Aprt Lamtor2 Ciao2b Tango6 Siglec5 Emp2 Zfp429 Cbx2 Tle3 Arhgap11a Traf3 Tmem37
Myl12a Igkv9-123 Npnt Sult1e1 Tor1a Bmpr2 Tmem87b A730071L15Rik Swi5 Cmah Mbnl3 Papolb Bri3bp Ndufa6 Lipo3 Clip1 Gnb4 Zfp518b Cstad Sos2 Ubb Gtf2ird2 Sanbr Iqsec1 Clrn1
Cyp1a1 Cox5a Fyttd1 Elob Mrpl43 Nkain2 Zfp867 Gm5901 Ube2n Nedd4l Ttc19 Tc2n Hcfc1 Tfcp2 Ccdc30 Or4c123 Elavl1 Tlx3 Nrg2 Cmas Anp32e Polr3k Cand1 Rundc3a Srsf5
Zar1 Klf5 Rgma Or10j2 Kcnj11 Sgk2 Fbxo4 Batf2 Slc25a28 Cdkn2b Wdhd1 Kirrel3 Plpbp Cd72 Sh2d3c Or2l5 Adora3 Prss43 Ecm1 Zscan2 Eddm3b Stn1 Spdl1 Ntng2 Lypd6
D130052B06Rik Upf3a Cd274 Cep192 Uba6 Zcchc2 Coq10b Shmt2 Nup62cl Tshz3 Slc36a2 Ppp6c Dynll2 Nol10 Flii Guca1a Ptgr3 Gm28305 Wfikkn2 Jag2 Dagla Aldoc Tada1 Ppp3cb Tbc1d13
Zfp319 Aspscr1 Irf2bp1 Ttc13 Tectb Sfr1 Traj24 Chodl Purg Klk1 Atp6v0d2 Eml4 Phf11b Tm9sf5 Elac2 AA474408 Gm5478 Arpc4 Lats2 Chn1 Smarca5 Wipf2 Fgf14 Cckar Dpf3
Cdk11b Ocrl Smyd1 Fam219a Plpp2 Tpp2 Zdhhc4 Dctn1 Dnph1 Or9a4 Adamts9 B3gat3 Acbd3 Chst12 Arpin Hpca Cbll1 Ldhc Gadd45b Pcolce2 Tmem125 Ccdc78 Meikin Slc39a5 Armh1
Kif5c Asl Fbxo11 Zfp72 Adamts17 Pjvk Gpr15lg Rnft2 Mrpl3 Nlgn3 Tex35 Ubqln3 Dbndd1 Ckm C5ar2 Capn11 Il10rb Cldn1 Gm10549 Tti2 Sack1h Gigyf1 Cfl1 Ahnak2 Mapk1ip1l
Arhgap26 Bms1 Dcph1 9130213A22Rik Ddx17 Dpysl5 Tex26 Rpl11 Nkx3-2 Tshr Ehd4 Tacr2 Ocm Arhgef12 Bbs5 Dnah10 Slc39a3 Cx3cl1 Gng7 Klhl12 Npc1 Cd14 Nr5a1 Plce1 Arrdc2
Rnf149 Kcnn2 Gm11992 Gm10644 1700102P08Rik Crygb Dis3 Pkp3 Gpn2 Hmga1 Vma21 Acads Jazf1 Nbr1 Triml1 Rdh5 Emc8 Pax7 Hnrnpk D3Ertd751e Adam5 Hapln1 Or2w25 Clec4f Akap8
Ncmap Ppef2 Wdr1 Spdye4b Treml6 Gulp1 Spag7 Mrpl21 Pigt Dnajc3 Smim41 Llgl1 Uqcrc1 Kmt2e Aen Zfand6 Glp2r Poli Thap7 Il2rb Ptafr Sptbn1 Lrrc63 Adcy5 Spag1
Slc5a8 Gm17268 Nr0b2 Dsel Allc A530016L24Rik Fblim1 Utrn Tecr Esrrb Parp10 Csnk2a1 Lrrc8a Nmbr Wfdc2 Vgll2 Hnrnpr Il1rn Klhl42 Rsph4a Fut8 Fam181a D630039A03Rik Cnot6 Ihh
Tmem196 Cpn1 Acer3 Or10ak9 Grem1 Traj23 Smarce1 Stra6 Syt2 Ankrd10 Gm17571 Snhg11 Adamts13 Tmem271rt Txnrd2 Abhd11 Gltd3 Ppp2r3a Atpaf1 Gtf2f2 Pcdh1 Irs3 Rbm15 Frmd8 Gtf3c1
Nphs2 Cda Zdhhc12 Fbxo3 Tcp11l2 Serping1 Arhgdib Nherf4 Tuba1a Ptbp3 A730049H05Rik Trmt10c Pi16 Akr1b1 Ctsj Fcor Slc5a9 Tatdn1 Pkd2l1 Lrrc14 Batf Epb41l4a Ndfip1 Lrrc8d Vmn1r228
Abcc3 Zfyve27 Zfp653 Gm1043 Tia1 Zfp46 Ostc Septin4 Psmd13 Enoph1 Myom3 Ddah2 Gm20696 Wnt4 Plgrkt Eef1akmt1 Neil3 Ddhd1 Mrpl17 Bpifb2 Gm43638 Mapk6 1700019A02Rik Orai1 Batf3
Washc1 Micall1 Tmed5 Coa7 Kcnj5 Galnt16 Chchd4 Zkscan7 Cpz Fndc11 Slc25a54 Igkv8-30 Pou6f2 Kif11 Srsf7 Trabd2b Tex19.2 Ggct Lif Gabrr3 Calcrl Pcdhgb5 Ccdc138 Nps Mylpf
Gucy1b2 Zfp715 Ankrd69 Pcgf3 Zfp639 Acyp1 Clstn2 Slc4a8 Kncn Arl1 Shfl Bud13 Fbxo36 Nxnl1 Nradd Hormad2 Mpzl2 Gprin1 Pak1 Tcp1 Gfi1b Uts2b Vdr Ech1 Clk3
Sarnp Supv3l1 Erich6 Ncf4 Adamtsl4 Morn3 Col4a2 Snrnp25 Drgx Rps19 Mtmr6 Ext1 Prok2 Gcn1 Ecpas Robo1 Ttc7b S1pr5 Uncx Anks4b Mrpl51 Ubxn2b Evpl Kbtbd12 Cfap61
Lats1 Ahnak Trbv2 Lurap1 Med14 Cdk5rap1 Aldh1l2 Nudc Vnn1 Ttc12 Rabep2 Ankrd35 Hspa8 Glud1 Ccl8 Esr2 Taf1c Scnn1b Ccdc70 Usp27x Paox Lrcol1 Sptlc3 Rab18 Pif1
Hdhd5 Trappc4 Atg7 Muc4 Spc25 Fbxo43 Mindy4 Alx3 Mms22l Sac3d1 Gk5 Itih2 Naa15 Fmo6 Hunk Tfap2c Ms4a6b Tmem268 Pde6g Smu1 Atp5mf Orm1 Gdf7 Blmh Pld6
Angptl3 Kdm2b Bpnt1 Mlh3 Usp18 Lax1 Lrp6 Srp19 Pck1 Slx4 Inhbb Syde2 C1qtnf2 Cip2a Edem1 Ufd1 Aatk Slc2a2 Ppp2r5c Tmem107 Plscr4 Gm37388 Ablim2 Pinlyp Lhx8
Oxct1 Fam114a1 Vamp4 Ralb Add3 Cd209c Rnase11 Grik4 Eif3f Uqcrc2 Cimip2a Gpr37 Ndnf Ccdc47 Slc35a4 Ptn Timm8b Odr4 Tcim Hpx 2610042L04Rik Grxcr1 Trap1a Prdm15 Gnpnat1
Exoc1 Ctnnb1 Pak1ip1 Vps35 Mpped2 Sat2 Fxyd7 Hipk1 Ppp3cc Atp5if1 Sipa1l3 Serf2 Or1ad8 Pde11a Cyp2j9 Foxn1 Gatd3a Susd2 Prr13 Ext2 Sec14l2 Ntmt2 Cap1 Haus5 Uqcrh
Klhl29 Pex1 Elavl3 Uprt Impg2 Nub1 Pcm1 Nucb1 Mmd2 Ccdc71 Ttc9 Hint2 Slc45a4 Trem2 Pgam1 Cacng1 Swt1 Smim45 Ankrd17 Ms4a19 Kri1 Ces1d Hs3st3a1 Frrs1l Rtl8b
Cimip4 Smpx Adamts18 Cystm1 Cgas Rfc1 Mrto4 Chsy3 Jagn1 Mmp14 Eef2kmt Prrg2 Hacl2 Corin Ranbp3l Atp5f1c Zfp282 Fgf9 Lrrc56 Mad2l2 1700010I14Rik Ptprd Trim12c Insyn2a 3110018I06Rik
Cnga3 Dach1 Calr4 Kcnh5 Rps23 Isx Fut2 Spata18 Akr1b8 Tm2d3 Mt-Cyb Ppfibp2 Izumo2 Tnfrsf21 Shh Sgms1 Unc5d Slc13a4 Ppp3r1 Dapl1 Fads2b Camk2d E130114P18Rik Nmb Ociad1
Helb Acp5 Cfap57 Gm3086 Sdf4 Depp1 Nxph3 Rfc3 Abtb3 Gpr161 Foxr2 Myt1l Smim5 Islr2 Usp36 Ankrd33b Pctp Rcan1 Ppp6r1 Fndc9 Nectin4 Tmtc3 Pitpnm2 A730061H03Rik Vmn1r86
Zbtb17 Rnls Fnbp1 Rps9 Rbpms2 Cnot1 Skic3 Rom1 Vat1 Plag1 Stau2 Zbtb39 Fli1 Slc4a9 Ntn3 Nek6 Pcnx3 Mix23 Atp1a2 Atp6v1h Tnfsf10 Col7a1 Adprh Abhd15 Dennd3
Zfp39 Mindy3 Mrpl27 Acer1 Dnajc25 A930002H24Rik Alox5ap Vmn2r84 Zmynd11 Tcf19 Decr2 Klk14 Dmkn Tymp Ucn Brox Ankrd37 Kansl3 Mag Kdm3a Pwwp3a Unc93b1 Fnta Faap24 Nsmce1
Fscn3 Prrc1 Etv3 Sgo1 Cdkn1b Mpnd Prrc2b Cldn7 Dhx29 Rc3h2 Alkbh8 Foxl2 Or8g52 Ifngr1 Tcof1 Phax Meis2 Anapc15 Cnot12 Zfyve9 Lrch1 Pramel23 Exoc8 Ctsa Grpel1
Phtf1 Tmem229a Nop9 Zfp108 Fam89a Zfp995 Ccdc42 Slc1a3 Mb Asxl3 Nat8f2 Trim21 Zfp865 Iba57 Patl2 Ybx3 Rflnb Rftn1 Cuzd1 Phf10 Derl3 Grk6 Shf Mertk Mrpl38
Kif13a Edn2 Krt31 Pnliprp2 Madd Xlr5c Agtpbp1 Nav3 Vgll3 Rab19 Slco1a7 Ckb Sned1 Ankrd13c Oplah Rdh7 B630019K06Rik Nipsnap3b Osbpl7 Rdh13 Tmx1 Glb1 Lgi1 Pcsk5 Fgd4
Sdc1 Ddx28 Ccnd1 Mettl1 Slc35f5 F5 Gdpd1 Lama1 Atp5mj Atl3 Cacna1d Mpeg1 Kcnk12 Kcnh6 Hyou1 Sec23a Mindy4b-ps Htr3a Dnajc5g Rpf2 Zfp820 Cog6 Bfar Kbtbd4 Pah
Prelid2 Armc10 Dmrt2 Dhrs13 Tagln2 Psmd3 Pla2g2f Foxn3 Mrfap1 Gfy Abhd3 Erbb2 Paip1 Hmgcs1 Erp29 Zfp784 Srsf3 Cfhr2 Dnah11 Iqch Cd59b Colec12 Skic2 Abcd4 Smc2
Anxa2 Dapp1 Polr3h AW554918 Slc9b2 Gria4 Hmmr Gja3 Tbc1d22b Stx8 Gm11444 Cd300e Gm10382 Map1lc3a Cpap Alg12 H2ac18 2810408A11Rik Ca4 Tat Rhoj Xrn1 Coq6 Nefl Itprip
Ccdc107 Slc6a7 Or8a1b Slc47a1 Taf8 Gli3 Tspan11 Rad51d Fabp1 Bbs7 Zc3h8 Ddx11 Cldn22 Gm5468 AI987944 Mical2 Slc2a6 Sorcs3 Zdhhc14 Ddx4 Kif12 Oaf Myh9 Itgam Ccdc200
Chd1l Pros1 Nnat Aamp Ndufs4 Pacsin3 Traf3ip3 Polr2m Zfp1004 Tsen2 Trim80 Sting1 Zfp819 Nup133 Prmt8 Strbp Gmnn Mamdc4 Fam237b Cfap73 Adamts1 Nck1 Csnk1g2 Inpp5e Cldn2
Bean1 Tspan1 Wfdc11 Gm4707 Prpf3 Ttf2 Slc35a5 Cma1 Adgrg5 Tmc8 Fastkd3 Defb39 Rskr Plekha6 Top3a Zfp977 Samhd1 Tmem200c Gm20532 Fbxw21 Ube2d1 Fchsd2 Golga7 Tmed4 Wnt9a
Terb2 Igf2r Mcu Daw1 Rhobtb3 Kirrel2 Mnat1 Ccdc179 Serpinb12 Sil1 Cetn1 Stap2 Lrriq3 Wipi1 Ppig Hmcn2 B3gnt7 Oc90 Ctsd Krt6a Alk Cyth2 Pdgfd Ceacam2 Apaf1
Aga Ltc4s Ssmem1 Zfp28 Klhl3 Dffb Lgr5 Tbc1d22a Fdx1 Fhod1 Ccdc160 Twf1 Ifi30 Trim34b Rasl11b Acap2 Ptbp1 Cd74 Tmem190 Smpd1 Galnt10 Lmf2 Nosip Synm Spire2
Ttc21a Synj2bp Stx17 Chil3 Crip2 Cdx1 Sprtn Tmbim1 Prep Ctdsp2 Rarg Tcam1 Ppfibp1 Cct5 Sybu Zic1 Dyrk4 Entpd5 Cblc Pde12 Sowahb Mblac1 Tysnd1 Kif20b Cyp2u1
Nfkb2 Tmem74 Zfp930 Zfp473 Galnt2 Dbt Dock1 Cldn20 Camk2b B9d2 Spmap2l Xcl1 S100pbp Fam8a1 Tstd3 Tapt1 Rasgrf2 Atp1a4 Iqank1 Sipa1 Sntb1 Spata20 Trnt1 Cct8 Npr1
Tcl1b4 Zfp943 Dock10 Zfp148 Creb1 Rab24 Gmfg Ptgr2 Prelid1 Kcna5 Wfdc16 Prrg1 Gcnt2 Map2k2 Lhfpl4 Rab2a Mex3a Colgalt2 Or8b53 Stox1 Adamts16 Dusp12 Gpr107 Dazap1 Limd2
Hoatz Pex26 Ndufaf2 Csgalnact1 Oxt Ro60 Mios Clgn Tomm70a Adrm1 Ngp Btbd16 Enpp2 9230112D13Rik Pcgf6 Myo3a Ik Thap4 Sirt6 St6galnac5 Setmar Rnf185 Hic2 Tmem200a Zfp935
Plxnc1 Sec24d Pigf Ptov1 Drc10 Ppm1d Apip Pcnx4 Pcnp Lars1 Irgq Zkscan16 Prph Zfand5 Psmc3 Cyp2w1 Dlgap4 Islr Numbl Kcna1 Ccs Cnih3 Socs3 Tfeb Snrnp70
Vps33b Ippk Pitpna Simc1 Igkv6-23 Plaat1 Ctsl Nek8 Slc44a4 Cyfip2 Helz2 Rplp0 Papss1 Rnpc3 Ptch2 Gsr Cyth3 Map1b Slfn8 Bcl2l2 Hsf5 Eif2d Shank3 Mael Duox2
Gjb1 Mthfd1l Hoxd1 Zcwpw1 Ctsh Zfp628 Abo Coro1b Ccdc152 Tm6sf1 Smim22 Gpr143 Mrpl13 Fbxo38 Nxpe2 Csrnp1 Usp44 Gspt1 Gpr4 Zfp2 Kcnv1 Mia2 Susd4 Fxn Jkampl
Tob2 Cd300a Slc35f4 Trbj1-7 Sp3 Heatr6 Adam19 Dclre1c Trgv4 Nxf3 Mmp17 Kcna6 Ss18 Slc41a1 Ier3 Mycs Gm9922 Xpo6 Klrg2 Klhl32 Cmc2 Plin3 Rapgef1 Ankrd65 Notch3
Rps8 Zfp414 Cacna1f Lpcat3 Thada Htra4 Tef Dgcr6 Supt4a Calml4 Commd10 Slc22a5 G430095P16Rik Timp1 Plek Slfn4 Prxl2c Selenom Pim3 Or51a6 Arf5 Gng4 Upf3b Cdk5rap2 Kctd21
Zfp511 Nr1d1 Insr Gsto1 Fbxo17 Tubb4b Brme1 Or5au1 Mpzl3 Lipg Vezf1 Sike1 Rabl3 Rbis Nprl2 Slc4a1ap Cfap221 Slc25a13 Spop Dcps Mastl Adnp Trim8 Phka2 Frem3
Sesn2 Khdc4 Trim68 Zc3h7b Plcd3 Cep97 Gsc Trp53inp1 Cdh3 Fosl2 Dennd4c Dram2 Pcdhgb1 Lpl Slain2 Stard8 S1pr2 Msc Pom121l12 Brd7 Pomt2 Il17a Nhsl2 Ccnh H2ac23
Bbc3 Pin1rt1 Tbx2 Nfs1 Myom1 Adap2 Slc67a2 Herpud1 Csf2rb Arhgef10l Galnt15 Vmn2r111 Gm14137 Polr1b Pgap6 Mlf1 Sycp2l Mphosph10 Hipk3 Thg1l Acbd4 Actl6b Slc37a2 Gm12185 Fahd2a
Hax1 Prdx1 Epb41l1 Flna Septin10 Egr1 Ctnna2 Gadd45gip1 Fzr1 Grm2 Kdelr1 Ssc4d Lcmt2 Ucp1 Prss32 Dus2 Ifit2 Piezo1 Garin5a Mrap Sult2a7 Or9s14 Hmg20b Fgf1 Cacnb4
Asic1 Rsph3a Gata1 Spopl Wdfy1 Hilpda Filip1l Hip1r Epn3 Aff1 Popdc3 Krtap20-23 Acvr2a Cldn19 4930447C04Rik Akr1e1 Ppm1k Sh2d5 Mpc1 Shisa2 Snhg16 Rbbp8nl Sin3a Med20 Katnb1
Ttc7 Gale Lipf Wwox Efcab3 Boll Nudt2 Prox1 H2ac21 Ntn1 Afap1 Zfp532 Unkl Mbip A2m Spaca1 Best1 Defb15 Grn Zfp781a Cry1 Cryzl2 Eif3b Pepf Vdac3
Mllt1 Golph3 Zbtb26 Smim15 Gnptg Fhl2 Ube2fb Tesk2 Tgfb1 Tnk1 Tirap Supt6 Rab11fip3 Homez Casc3 Map2 Spred2 Pdilt Vapa Klhl20 Pnck Ubap2l Klk5 Atp6ap2 Ret
Ces2a Slc35b3 Col9a2 Snph Dmrtc1b Rpl5 Hspa1l Sh2d4a Igsf9 Slc22a16 Psmg4 Pdzk1ip1 Smcr8 Poglut3 Anpep Igsf21 Lss Tmem132b Nectin3 Sun2 Skint1 Slc5a2 Slc35d1 Pdzd8 Psmd14
Zbtb9 Stc2 Gsdme Zfp3 Slc18a1 Sema3c Ighv8-12 Ipo13 Pon2 Marchf4 Fbxw11 Drosha Hspa4 Arhgap19 Tmod2 Tfdp1 Prss37 Scn2b Sik3 Ggh Klhdc10 Ythdc2 Neurl2 Nemp2 Ric8b
Lpp Tmem50a Cyp24a1 Chat Zfp677 Rnase1 Trit1 Dynlt5 Msl1 Or10am5 Scn9a Evi5l Nt5dc1 Il17rc Psme3 Krtap31-1 Tubal3 Isg15 Eea1 Angpt1 Gpr156 Or13e8 Blvrb Micu3 Sod1
Ilkap Tmem171 Zan Cox6c Gm14410 Lmod1 Lrch4 Snrnp200 Tmem161b Dbi Acot7 Fign Bahd1 Cpa6 Clcnka Ppp3r2 Wtap Fam107a Mcm3 Zfp13 Rcan3 Abat Pdzd7 Tmem165 Ift27
Prl5a1 Mrpl34 Plxna2 Tcp11l1 Nedd8 Gpr108 Gpr20 Mfap1a Acvr1c Gm26596 Plin2 Plxdc2 Eif1ax Nsfl1c Atad2 Tars2 Itga4 Naa12 Il17d Rnf115 Atp6v0a2 Cmpk1 Pias3 Itga1 Fnip2
Nup58 Lgals4 Armc2 Lrrc7 Jrk Cd109 Dnajc6 Rsph9 Efcab14 Miga1 Hgsnat Vstm4 Prr9 Tnfsf13b Drc5 Ank Snx15 Mxra7 Scgb3a1 Fat1 Ostm1 Gemin4 Pink1 Tpbgl Krt82
Ccdc184 Arap1 Cd151 H2-Oa Rapgefl1 Rbm14 Tmem245 Rab11fip1 H2bc18 Fosb Lpgat1 Aars1 Map7d1 Dnajc13 Plk1 Icosl Rbp1 Cct2 Amigo1 Fbxw27 Hmgcl Ercc6l2 Gm43191 Ces3b Sardh
Mog Cyp1b1 Parp11 Or56a5 Uqcc4 Fcsk Ran Gpr142 Adcyap1 P2rx6 Xpnpep1 Cbx4 Rnase9 Actr2 Tesmin Loxl3 Exo5 Sdhb Nol9 Arhgef40 Tmprss3 Mcts1 Gm11099 Exoc3 Atxn7
Nme3 Pik3c2g Lgals2 Gm11939 Cc2d2a Cst12 Nme5 Gdf3 Mmp28 Lifr P3r3urf Ankrd6 Stambpl1 S100a7a H1f6 Zbtb37 Memo1 Slc38a6 Itgb3 Relt Ripk3 Htra1 Tiprl Haus4 Opa1
Slc22a17 Iqcb1 Med7 Nop16 Bpifc Dctd Dlg2 Snw1 Dgkd Ell2 Cobll1 Oas1a Grin2c Cd2bp2 Zhx3 Ubtd1 Cep68 BB019430 Oas1h Emc6 Tmed2 Usp33 Hkdc1 Col4a1 Smarcd2
Ubxn10 Sntn Ccna1 Tg Uroc1 Ubash3b Upp1 Fsbp Rdm1 Snx33 Pde3a Slc6a8 Ifitm6 Echdc1 Unc13b Usp34 Sh2d6 Rnft1 Thap3 Dzip1 Lrig2 Phkg2 Rps14 Slc25a22 Pus7
Atp5f1a Haspin Lin28b Elovl1 Kcnh7 Ctxn3 Umps Glyr1 Cts8 Hnrnpab Klhl4 Zfp989 Npy1r Cd209b Rnd2 Slc22a21 Psma5 Zkscan4 Kcnb2 Creb3l2 Higd2a Gnao1 Ndufs1 Mgrn1 Lysmd2
Tprg1l Gnl3l Plekhb2 Smlr1 Kmt2a Rps20 Dpy30 Hdac5 Enthd1 Nbn Hectd1 4933427D06Rik Zfp608 B4galt6 Fcgr2b Slc38a8 Zfp213 Igfbp3 Cacna1s Exosc10 Syde1 Ripply3 Ints10 Mdh1 Tigar
